Set: Staphylococcal Toxic Shock Syndrome
Species: Homo sapiens
Database: Harmonizome dataset DisGeNET Gene-Disease Associations
Link: https://www.disgenet.org/browser/0/1/0/C3714602
Set type: disease
Association: gene-disease associations curated from genetic association studies
Measurement: genetic association by data aggregation from genome-wide association and other genetic association studies

Genes (26):
AGR2 ALB CASR CCDC6 CCL28 CXCL8 EDNRB EPHB2 FN1 FUT2 IFNG IL10 IL17A IL1B IL23A IL6 LAMA2 MAPK1 MAVS MYOM2 SEA SETBP1 SLC9A6 SUMF2 TNF
TST
